telomeric 3' overhang formation
Gallus gallus, Gene Ontology annotations

The formation of the single stranded telomeric 3' overhang, a conserved feature that ranges in length from 12 nt in budding yeast to approximately 500 nt in humans.

Identifier: GO:0031860
Synonyms: telomere 3'-end processing
Parent terms: is a DNA strand elongation; part of telomere capping
Aspect: biological process
Evidence codes: IEA electronic annotation; ISS sequence or structural similarity

Genes annotated directly (4):
- DCLRE1B (DNA cross-link repair 1B): involved in, IEA; ISS
- MRE11 (MRE11 homolog, double strand break repair nuclease): involved in, IEA
- NBN (nibrin): involved in, IEA
- RAD50 (RAD50 double strand break repair protein): involved in, IEA
